# None of the above vascular/heart problems diagnosed by doctor 6150 100

Organism: Homo sapiens
Source: Enrichr library UK Biobank GWAS v1
Set type: genes mapped to variants associated with a trait
Resource: https://www.ukbiobank.ac.uk/tag/gwas/

Genes (284):
ABHD17C, ACBD4, ACE, ADH1B, ADK, ADO, ADRB1, AEBP2, AGPAT1, AGT, ANAPC4, ANAPC5, APOE, APOLD1, ARHGAP42, ARID1A, ARPP21, ATG7, ATP2B1, ATP5MC1, ATXN2, AXIN1, BAG6, BCL7C, BMAL1,
C1GALT1, C2, CABCOCO1, CACNA1D, CACNB2, CARINH, CASZ1, CCDC170, CCDC33, CDC25A, CDK11B, CDKN2B, CDSN, CERS5, CHD3, CHMP1A, CKAP5, CKB, CLCN6, CLDN7, CLINT1, CMIP, COL17A1, COL4A1, COPS4,
CSK, CWF19L2, CYP2C19, DBH, DEFB136, DGKD, DGKZ, DPEP1, DPYSL2, EBF1, EBF2, EFR3B, ENPEP, ERI1, EXD1, FAM167A, FBN2, FDFT1, FES, FGF5, FGF9, FIGN, FOLH1, FOXP2, FTO,
FURIN, FUT2, GAB1, GML, GOSR2, GRB14, GTF2B, GTF2IRD2, GUCY1A1, H2BC11, HAAO, HDAC9, HECTD4, HFE, HIC1, HIPK2, HIVEP3, HLA-DQB1, HLX, HNF4G, HOXA11, HOXA13, HOXB13, HOXC5, HRCT1,
HSD17B12, HSF5, HSPA4, INPP5A, INSR, IQCH, IRAK1BP1, IRF1, IRS1, IRX1, JPH2, KAT5, KCNJ11, KCNK2, KCNK3, KCNN2, KDM2B, KDM4B, KLF14, KLF7, KLHL3, LCORL, LFNG, LINC02871, LINC02911,
LINC02912, LMAN1L, LPA, LRRC10B, LSP1, LYZ, MADD, MARCHF2, MC4R, MCTP2, MECOM, MED13L, MED8, MEF2C, METTL4, MEX3C, MICA, MLF1, MLLT10, MLXIP, MRAP, MRAS, MSL2, MSRA, MTCL3,
MTMR9, MTRF1, MYBPC3, MYO9B, NAA25, NAV1, NCALD, NDUFAF6, NEK10, NFATC2, NGF, NHERF2, NIN, NOC3L, NOS3, NPNT, NPR1, NPR3, NRIP1, NT5C2, OR4A47, OR4A5, OR4C11, OR4C12, OR4C13,
OR5B12, OR5W2, OR8U3, PAQR5, PCDH18, PDE10A, PDE1A, PDIA2, PDILT, PIK3CG, PKHD1, PKP4, PLCB1, PLEKHG1, PLPP3, PODXL, POM121C, PRDM6, PREX1, PRKAG2, PRKD3, PRL, PSMB9, PTEN, PTPRJ,
PURG, RAD51B, RERE, REXO1, RGL3, RGS7BP, RNF152, RNF34, RORA, RPH3A, RRAS, RSPO3, RUNX3, RYK, SBF2, SCAMP2, SEC61A1, SEPTIN9, SERPINI1, SETBP1, SGCG, SH2B3, SH3TC2, SIK1, SIK2,
SIPA1, SLC22A3, SLC30A5, SLC35F1, SLC38A6, SLC39A8, SLC4A10, SLC4A7, SLC7A1, SLC9B1, SNX10, SNX16, SORCS3, SOS2, SOX6, SRCIN1, STAG1, SVBP, SVEP1, SWAP70, TBC1D1, TBC1D12, TBC1D19, TBX2, TCF21,
TCHP, TENT5D, THADA, TMEM161B, TMEM72, TNKS, TRIM36, TRIM48, TRIM49B, TRIO, TSC22D2, UBASH3B, UBE2D3, UBE2E3, UBN1, UNC5C, USP38, VDR, WDTC1, WNT2B, WNT3A, WNT9B, WT1, XKR6, XPO1,
ZBTB10, ZBTB46, ZC3HC1, ZFHX4, ZFP36L1, ZNF318, ZNF462, ZNF569, ZNF831
